Transcription factor: Pou5f1 (POU domain, class 5, transcription factor 1) (part 4 of 5)
Species: Mus musculus
Database: TFLink, small- and large-scale evidence

Targets, continued:
P2rx1 P2rx2 P2rx3 P2rx4 P2rx5 P2rx6 P2rx7 P2ry1 P2ry10b P2ry12 P2ry13 P2ry14 P2ry2 P2ry6 P3h1 P3h2 P3h3 P3h4 P3r3urf P4ha1 P4ha2 P4ha3 P4hb P4htm Pa2g4
Pabir1 Pabir2 Pabpc1 Pabpc1l Pabpc2 Pabpc4 Pabpc4l Pabpc5 Pabpc6 Pabpn1 Pabpn1l Pacc1 Pacrg Pacrgl Pacs1 Pacs2 Pacsin1 Pacsin2 Pacsin3 Padi2 Padi3 Padi4 Padi6 Paf1 Pafah1b1
Pafah1b2 Pafah1b3 Pafah2 Pag1 Pagr1a Pagr1b Pah Paics Paip1 Paip2 Paip2b Pak1 Pak1ip1 Pak2 Pak3 Pak4 Pak5 Pak6 Pakap Palb2 Pald1 Palld Palm Palm3 Palmd
Pals1 Pals2 Pam Pam16 Pamr1 Pan2 Pan3 Pank1 Pank2 Pank3 Pank4 Panx1 Panx2 Panx3 Paox Papln Papola Papolb Papolg Pappa Pappa2 Papss1 Paqr3 Paqr4 Paqr5
Paqr6 Paqr7 Paqr8 Paqr9 Pard3 Pard3b Pard6a Pard6b Pard6g Parg Park7 Parl Parm1 Parn Parp10 Parp11 Parp12 Parp14 Parp16 Parp2 Parp3 Parp4 Parp6 Parp8 Parp9
Parpbp Pars2 Parva Parvb Parvg Pask Pate1 Pate10 Pate2 Pate3 Pate4 Patj Patl1 Patl2 Patz1 Pawr Pax1 Pax2 Pax3 Pax4 Pax5 Pax6 Pax7 Pax8 Pax9
Paxbp1 Paxip1 Paxx Pbdc1 Pbk Pbld1 Pbld2 Pbp2 Pbrm1 Pbx1 Pbx2 Pbx3 Pbx4 Pbxip1 Pcare Pcbd1 Pcbd2 Pcbp1 Pcbp2 Pcbp3 Pcbp4 Pcca Pccb Pcdh1 Pcdh10
Pcdh11x Pcdh12 Pcdh15 Pcdh17 Pcdh18 Pcdh19 Pcdh20 Pcdh7 Pcdh8 Pcdh9 Pcdha1 Pcdha10 Pcdha11 Pcdha2 Pcdha3 Pcdha4 Pcdha6 Pcdha7 Pcdha8 Pcdha9 Pcdhac1 Pcdhac2 Pcdhb1 Pcdhb11 Pcdhb12
Pcdhb13 Pcdhb16 Pcdhb17 Pcdhb18 Pcdhb19 Pcdhb2 Pcdhb20 Pcdhb21 Pcdhb3 Pcdhb4 Pcdhb5 Pcdhb6 Pcdhb7 Pcdhb8 Pcdhga1 Pcdhga10 Pcdhga11 Pcdhga2 Pcdhga3 Pcdhga4 Pcdhga5 Pcdhga6 Pcdhga7 Pcdhga8 Pcdhga9
Pcdhgb1 Pcdhgb2 Pcdhgb4 Pcdhgb5 Pcdhgb6 Pcdhgb7 Pcdhgc3 Pcdhgc4 Pcdhgc5 Pced1a Pced1b Pcf11 Pcgf1 Pcgf2 Pcgf3 Pcgf5 Pcgf6 Pcid2 Pcif1 Pck2 Pclaf Pclo Pcm1 Pcmt1 Pcmtd1
Pcmtd2 Pcna Pcnp Pcnt Pcnx1 Pcnx2 Pcnx3 Pcnx4 Pcolce Pcolce2 Pcp2 Pcp4 Pcp4l1 Pcsk1 Pcsk1n Pcsk2 Pcsk4 Pcsk5 Pcsk6 Pcsk7 Pcsk9 Pctp Pcx Pcyox1 Pcyox1l
Pcyt1a Pcyt1b Pcyt2 Pdap1 Pdc Pdcd1 Pdcd10 Pdcd11 Pdcd2 Pdcd2l Pdcd4 Pdcd5 Pdcd6 Pdcd6ip Pdcd7 Pdcl Pdcl2 Pdcl3 Pde10a Pde11a Pde12 Pde1a Pde1b Pde1c Pde3a
Pde3b Pde4a Pde4b Pde4c Pde4d Pde4dip Pde5a Pde6b Pde6c Pde6d Pde6g Pde6h Pde7a Pde7b Pde8a Pde8b Pde9a Pdf Pdgfa Pdgfb Pdgfc Pdgfd Pdgfra Pdgfrb Pdgfrl
Pdha1 Pdha2 Pdhb Pdhx Pdia2 Pdia3 Pdia4 Pdia5 Pdia6 Pdik1l Pdk1 Pdk2 Pdk3 Pdk4 Pdlim1 Pdlim2 Pdlim3 Pdlim4 Pdlim5 Pdlim7 Pdp1 Pdp2 Pdpk1 Pdpn Pdpr
Pdrg1 Pds5a Pds5b Pdss1 Pdss2 Pdx1 Pdxdc1 Pdxk Pdxp Pdyn Pdzd11 Pdzd2 Pdzd4 Pdzd7 Pdzd8 Pdzd9 Pdzk1 Pdzk1ip1 Pdzph1 Pdzrn3 Pdzrn4 Pea15a Peak1 Pear1 Pebp1
Pebp4 Pecam1 Pecr Peds1 Pef1 Peg10 Peg12 Peg3 Peli1 Peli2 Peli3 Pelo Pelp1 Pemt Penk Pepd Pepf Per1 Per2 Per3 Perm1 Perp Pes1 Pet100 Pet117
Pex1 Pex10 Pex11a Pex11b Pex11g Pex12 Pex13 Pex14 Pex16 Pex19 Pex26 Pex3 Pex5 Pex5l Pex6 Pex7 Pfas Pfdn1 Pfdn2 Pfdn4 Pfdn5 Pfdn6 Pfkfb1 Pfkfb2 Pfkfb3
Pfkfb4 Pfkl Pfkm Pfkp Pfn1 Pfn2 Pfn4 Pgam1 Pgam2 Pgam5 Pgap1 Pgap2 Pgap3 Pgap4 Pgap6 Pgbd1 Pgbd5 Pgd Pgf Pgghg Pggt1b Pgk1 Pgls Pglyrp1 Pglyrp2
Pgm1 Pgm2 Pgm2l1 Pgm3 Pgm5 Pgp Pgpep1 Pgpep1l Pgr Pgr15l Pgrmc1 Pgrmc2 Pgs1 Phactr1 Phactr2 Phactr3 Phactr4 Phax Phb1 Phb2 Phc2 Phc3 Pheta1 Pheta2 Phf1
Phf10 Phf11 Phf11c Phf12 Phf13 Phf14 Phf19 Phf2 Phf20 Phf20l1 Phf21a Phf21b Phf23 Phf24 Phf3 Phf5a Phf6 Phf7 Phf8 Phgdh Phgr1 Phip Phka1 Phka2 Phkb
Phkg1 Phkg2 Phlda1 Phlda2 Phlda3 Phldb1 Phldb2 Phldb3 Phlpp1 Phlpp2 Phospho1 Phospho2 Phox2a Phox2b Phpt1 Phrf1 Phtf1 Phtf2 Phyh Phyhd1 Phyhip Phyhipl Phykpl Pi15 Pi16
Pi4k2a Pi4k2b Pi4ka Pi4kb Pianp Pias1 Pias2 Pias3 Pias4 Pibf1 Picalm Pick1 Pid1 Pidd1 Pierce2 Piezo1 Piezo2 Pif1 Piga Pigb Pigc Pigf Pigg Pigh Pigk
Pigl Pigm Pign Pigo Pigp Pigq Pigr Pigs Pigt Pigu Pigv Pigw Pigx Pigyl Pigz Pih1d1 Pih1d2 Pik3ap1 Pik3c2a Pik3c2b Pik3c2g Pik3c3 Pik3ca Pik3cb Pik3cd
Pik3cg Pik3ip1 Pik3r1 Pik3r2 Pik3r3 Pik3r4 Pik3r5 Pik3r6 Pikfyve Pilrb2 Pim2 Pim3 Pimreg Pin1 Pin4 Pink1 Pinlyp Pinx1 Pip Pip4k2a Pip4k2b Pip4k2c Pip4p1 Pip4p2 Pip5k1a
Pip5k1b Pip5k1c Pip5kl1 Pipox Pir Pirt Pisd Pithd1 Pitpna Pitpnb Pitpnc1 Pitpnm1 Pitpnm2 Pitpnm3 Pitrm1 Pitx1 Pitx2 Pitx3 Piwil1 Piwil2 Piwil4 Pja1 Pja2 Pjvk Pkd1
Pkd1l1 Pkd1l2 Pkd1l3 Pkd2 Pkd2l2 Pkdcc Pkdrej Pkhd1 Pkhd1l1 Pkia Pkib Pkig Pklr Pkm Pkmyt1 Pkn1 Pkn2 Pkn3 Pknox1 Pknox2 Pkp1 Pkp2 Pkp3 Pkp4 Pla1a
Pla2g10 Pla2g12a Pla2g12b Pla2g15 Pla2g1b Pla2g2a Pla2g2c Pla2g2d Pla2g2e Pla2g2f Pla2g3 Pla2g4a Pla2g4e Pla2g4f Pla2g5 Pla2g6 Pla2g7 Pla2r1 Plaa Plaat1 Plaat3 Plaat5 Plac1 Plac8 Plac8l1
Plag1 Plagl1 Plagl2 Plat Platr25 Plau Plaur Plb1 Plbd1 Plbd2 Plcb1 Plcb2 Plcb3 Plcb4 Plcd1 Plcd3 Plcd4 Plce1 Plcg1 Plcg2 Plch1 Plch2 Plcl1 Plcl2 Plcxd1
Plcxd2 Plcxd3 Plcz1 Pld1 Pld2 Pld3 Pld4 Pld5 Pld6 Plec Plek Plek2 Plekha1 Plekha2 Plekha3 Plekha4 Plekha5 Plekha6 Plekha7 Plekha8 Plekhb1 Plekhb2 Plekhd1 Plekhf1 Plekhf2
Plekhg1 Plekhg2 Plekhg3 Plekhg4 Plekhg5 Plekhg6 Plekhh1 Plekhh2 Plekhh3 Plekhj1 Plekhm1 Plekhm2 Plekhm3 Plekho1 Plekho2 Plekhs1 Plet1 Plg Plgrkt Plin2 Plin3 Plin4 Plin5 Plk1 Plk2
Plk3 Plk4 Plk5 Pllp Plod1 Plod2 Plod3 Plp2 Plpbp Plpp1 Plpp2 Plpp3 Plpp4 Plpp5 Plpp6 Plpp7 Plppr1 Plppr2 Plppr3 Plppr4 Plppr5 Plrg1 Pls1 Pls3 Plscr1
Plscr1l1 Plscr2 Plscr3 Plscr4 Pltp Plvap Plxdc1 Plxdc2 Plxna1 Plxna2 Plxna3 Plxna4 Plxnb1 Plxnb2 Plxnc1 Plxnd1 Pm20d1 Pm20d2 Pmaip1 Pmch Pmel Pmepa1 Pmf1 Pmis2 Pml
Pmm1 Pmm2 Pmp2 Pmp22 Pmpca Pmpcb Pms1 Pms2 Pmvk Pnck Pnisr Pnkd Pnkp Pnldc1 Pnliprp1 Pnliprp2 Pnma1 Pnma2 Pnma8a Pnma8b Pnmt Pnn Pno1 Pnoc Pnp
Pnp2 Pnpla1 Pnpla2 Pnpla3 Pnpla6 Pnpla7 Pnpla8 Pnpo Pnpt1 Pnrc1 Pnrc2 Poc1a Poc1b Poc5 Podn Podnl1 Podxl Podxl2 Pofut1 Pofut2 Pofut4 Pogk Poglut1 Poglut2 Poglut3
Pogz Pola1 Pola2 Polb Pold1 Pold2 Pold3 Pold4 Poldip2 Poldip3 Pole Pole2 Pole3 Pole4 Polg Polg2 Polh Poli Polk Poll Polm Poln Polq Polr1a Polr1b
Polr1c Polr1d Polr1e Polr1f Polr1g Polr1h Polr1has Polr2a Polr2b Polr2c Polr2d Polr2e Polr2f Polr2g Polr2h Polr2i Polr2j Polr2k Polr2l Polr2m Polr3a Polr3b Polr3c Polr3d Polr3e
Polr3f Polr3g Polr3gl Polr3h Polr3k Polrmt Pom121 Pom121l2 Pomgnt1 Pomgnt2 Pomk Pomp Pomt1 Pomt2 Pon1 Pon2 Pon3 Pop1 Pop4 Pop5 Pop7 Popdc1 Popdc2 Popdc3 Por
Porcn Postn Pot1a Pot1b Potefam1 Pou2af1 Pou2af3 Pou2f1 Pou2f2 Pou3f1 Pou3f2 Pou3f3 Pou3f4 Pou4f1 Pou4f2 Pou4f3 Pou5f1 Pou5f2 Pou6f1 Pou6f2 Pp2d1 Ppa1 Ppa2 Ppan Ppara
Ppard Ppargc1b Ppat Ppbp Ppcdc Ppcs Ppdpf Ppef2 Ppfia1 Ppfia2 Ppfia3 Ppfia4 Ppfibp1 Ppfibp2 Pphln1 Ppia Ppib Ppic Ppid Ppie Ppif Ppig Ppih Ppil1 Ppil2
Ppil3 Ppil4 Ppil6 Ppip5k1 Ppip5k2 Ppl Ppm1a Ppm1b Ppm1d Ppm1e Ppm1f Ppm1g Ppm1h Ppm1j Ppm1k Ppm1l Ppm1m Ppm1n Ppme1 Ppox Ppp1ca Ppp1cb Ppp1cc Ppp1r10 Ppp1r11
Ppp1r12a Ppp1r12b Ppp1r12c Ppp1r13b Ppp1r13l Ppp1r14a Ppp1r14b Ppp1r14c Ppp1r14d Ppp1r15a Ppp1r15b Ppp1r16a Ppp1r16b Ppp1r18 Ppp1r1a Ppp1r1b Ppp1r1c Ppp1r2 Ppp1r21 Ppp1r26 Ppp1r35 Ppp1r36 Ppp1r36dn Ppp1r37 Ppp1r3b
Ppp1r3c Ppp1r3d Ppp1r3e Ppp1r3f Ppp1r3g Ppp1r42 Ppp1r7 Ppp1r8 Ppp1r9a Ppp1r9b Ppp2ca Ppp2cb Ppp2r1a Ppp2r1b Ppp2r2a Ppp2r2b Ppp2r2c Ppp2r2d Ppp2r3a Ppp2r3c Ppp2r3d Ppp2r5a Ppp2r5b Ppp2r5c Ppp2r5d
Ppp2r5e Ppp3ca Ppp3cb Ppp3cc Ppp3r1 Ppp3r2 Ppp4c Ppp4r1 Ppp4r2 Ppp4r3a Ppp4r3b Ppp4r4 Ppp5c Ppp6c Ppp6r1 Ppp6r3 Pprc1 Ppt1 Ppt2 Pptc7 Ppwd1 Pqbp1 Pradc1 Praf2 Prag1
Pram1 Pramel1 Pramel12 Pramel13 Pramel16 Pramel17 Pramel51 Pramel6 Pramel7 Pramex1 Prc1 Prcc Prcd Prcp Prdm1 Prdm10 Prdm11 Prdm12 Prdm13 Prdm14 Prdm15 Prdm16 Prdm2 Prdm4 Prdm5
Prdm6 Prdm8 Prdm9 Prdx1 Prdx2 Prdx3 Prdx4 Prdx5 Prdx6 Preb Prelid1 Prelid2 Prelid3a Prelid3b Prelp Prep Prepl Prex1 Prex2 Prf1 Prg2 Prg4 Prickle1 Prickle2 Prickle3
Prickle4 Prim1 Prim2 Prima1 Primpol Prkaa1 Prkaa2 Prkab1 Prkab2 Prkaca Prkacb Prkag1 Prkag2 Prkag3 Prkar1a Prkar1b Prkar2a Prkar2b Prkca Prkcb Prkcd Prkce Prkcg Prkch Prkci
Prkcq Prkcsh Prkcz Prkd1 Prkd2 Prkd3 Prkdc Prkg1 Prkg2 Prkn Prkra Prkrip1 Prkx Prl Prl2a1 Prl2c3 Prl3c1 Prl6a1 Prlhr Prlr Prm2 Prm3 Prmt2 Prmt3 Prmt5
Prmt6 Prmt7 Prmt8 Prmt9 Prn Prnd Prnp Prob1 Proc Proca1 Procr Prodh Prodh2 Prok1 Prok2 Prokr1 Prokr2 Prol1 Prom1 Prom2 Prop1 Prorp Prorsd1 Pros1 Proser1
Proser2 Proser3 Prox1 Prox2 Prpf18 Prpf19 Prpf3 Prpf31 Prpf38a Prpf38b Prpf39 Prpf4 Prpf40a Prpf40b Prpf4b Prpf6 Prpf8 Prph Prph2 Prps1 Prps1l3 Prps2 Prpsap1 Prpsap2 Prr11
Prr12 Prr13 Prr14 Prr14l Prr15 Prr15l Prr16 Prr18 Prr19 Prr22 Prr23a1 Prr23a2 Prr23a3 Prr27 Prr29 Prr3 Prr33 Prr35 Prr36 Prr5 Prr5l Prr7 Prrc1 Prrc2a Prrc2b
Prrc2c Prrg1 Prrg2 Prrg3 Prrg4 Prrt1 Prrt1b Prrt2 Prrt3 Prrt4 Prrx1 Prrx2 Prss12 Prss16 Prss21 Prss23 Prss27 Prss29 Prss32 Prss33 Prss34 Prss35 Prss36 Prss38 Prss40
Prss41 Prss42 Prss44 Prss45 Prss46 Prss48 Prss50 Prss51 Prss52 Prss53 Prss54 Prss56 Prss57 Prss8 Prtg Prtn3 Prune1 Prune2 Prx Prxl2a Prxl2b Prxl2c Psap Psapl1 Psat1
Psd Psd2 Psd3 Psd4 Psen1 Psen2 Psenen Psg16 Psg22 Psg25 Psg28 Psip1 Pskh1 Psma1 Psma2 Psma3 Psma4 Psma5 Psma6 Psma7 Psma8 Psmb1 Psmb10 Psmb11 Psmb2
Psmb3 Psmb4 Psmb5 Psmb6 Psmb7 Psmb8 Psmb9 Psmc1 Psmc2 Psmc3 Psmc3ip Psmc4 Psmc5 Psmc6 Psmd1 Psmd10 Psmd11 Psmd12 Psmd13 Psmd14 Psmd2 Psmd3 Psmd4 Psmd5 Psmd6
Psmd7 Psmd8 Psmd9 Psme1 Psme2 Psme3 Psme3ip1 Psme4 Psmf1 Psmg1 Psmg2 Psmg3 Psmg4 Psors1c2 Pspc1 Psph Pspn Psrc1 Pstk Pstpip1 Pstpip2 Ptar1 Ptbp1 Ptbp2 Ptbp3
Ptcd1 Ptcd2 Ptcd3 Ptch1 Ptch2 Ptchd1 Ptchd1as Ptchd3 Ptchd4 Ptcra Ptdss1 Ptdss2 Pten Pter Ptf1a Ptgdr Ptgdr2 Ptgds Ptger1 Ptger3 Ptger4 Ptges Ptges2 Ptges3 Ptges3l
Ptgfr Ptgfrn Ptgir Ptgis Ptgr1 Ptgr2 Ptgr3 Ptgs1 Ptgs2 Pth Pth1r Pth2r Pthlh Ptk2 Ptk2b Ptk6 Ptk7 Ptma Ptms Ptn Ptov1 Ptp4a1 Ptp4a2 Ptp4a3 Ptpa
Ptpdc1 Ptpn1 Ptpn11 Ptpn12 Ptpn13 Ptpn14 Ptpn18 Ptpn2 Ptpn20 Ptpn21 Ptpn22 Ptpn23 Ptpn3 Ptpn4 Ptpn5 Ptpn6 Ptpn7 Ptpn9 Ptpra Ptprb Ptprcap Ptprd Ptpre Ptprf Ptprg
Ptprh Ptprj Ptprk Ptprm Ptprn Ptprn2 Ptpro Ptprq Ptprr Ptprs Ptprt Ptpru Ptprz1 Ptrh1 Ptrh2 Ptrhd1 Pts Pttg1 Pttg1ip Ptx3 Pudp Puf60 Pum1 Pum2 Pum3
Pura Purb Purg Pus1 Pus10 Pus3 Pus7 Pus7l Pusl1 Pvalb Pvr Pwp1 Pwp2 Pwwp2a Pwwp2b Pwwp3a Pwwp3b Pxdc1 Pxdn Pxk Pxmp2 Pxmp4 Pxn Pxt1 Pxylp1
Pycard Pycr1 Pycr2 Pycr3 Pygb Pygl Pygm Pygo1 Pygo2 Pym1 Pyroxd1 Pyroxd2 Pyurf Pzp2 Qars1 Qdpr Qki Qng1 Qpctl Qprt Qrfp Qrfpr Qrfprl Qrich1 Qrich2
Qrsl1 Qser1 Qsox1 Qsox2 Qtgal Qtman Qtrt1 Qtrt2 R3hcc1 R3hcc1l R3hdm1 R3hdm2 R3hdm4 R3hdml Rab10 Rab11a Rab11b Rab11fip1 Rab11fip2 Rab11fip3 Rab11fip4 Rab11fip5 Rab12 Rab13 Rab14
Rab15 Rab17 Rab18 Rab19 Rab1a Rab1b Rab20 Rab21 Rab22a Rab23 Rab24 Rab25 Rab26 Rab27a Rab27b Rab28 Rab29 Rab2a Rab2b Rab30 Rab31 Rab32 Rab33a Rab33b Rab34
Rab35 Rab36 Rab37 Rab38 Rab39a Rab39b Rab3a Rab3b Rab3c Rab3d Rab3gap1 Rab3gap2 Rab3il1 Rab3ip Rab40b Rab40c Rab42 Rab43 Rab44 Rab4a Rab4b Rab5a Rab5b Rab5c Rab5if
Rab6a Rab6b Rab7 Rab7b Rab8a Rab8b Rab9 Rabac1 Rabep1 Rabep2 Rabepk Rabgap1 Rabgap1l Rabgef1 Rabggta Rabggtb Rabif Rabl2 Rabl3 Rabl6 Rac1 Rac3 Racgap1 Rack1 Rad1
Rad17 Rad18 Rad21 Rad23a Rad23b Rad50 Rad51 Rad51ap1 Rad51ap2 Rad51b Rad51c Rad51d Rad52 Rad54b Rad54l Rad54l2 Rad9a Rad9b Radil Radx Rae1 Raet1d Raet1e Raf1 Rag1
Rag2 Rai1 Rai14 Rai2 Rala Ralb Ralbp1 Ralgapa1 Ralgapa2 Ralgapb Ralgds Ralgps1 Ralgps2 Raly Ramac Ramacl Ramp1 Ramp2 Ramp3 Ran Ranbp1 Ranbp10 Ranbp17 Ranbp2 Ranbp3
Ranbp3l Ranbp6 Ranbp9 Rangap1 Rangrf Rap1a Rap1b Rap1gap Rap1gap2 Rap1gds1 Rap2a Rap2b Rap2c Rapgef1 Rapgef2 Rapgef3 Rapgef4 Rapgef5 Rapgef6 Rapgefl1 Raph1 Rapsn Rara Rarb Rarg
Rarres1 Rarres2 Rars1 Rars2 Rasa1 Rasa2 Rasa3 Rasa4 Rasal1 Rasal2 Rasal3 Rasd1 Rasd2 Rasef Rasgef1a Rasgef1b Rasgef1c Rasgrf1 Rasgrf2 Rasgrp1 Rasgrp2 Rasgrp3 Rasgrp4 Rasip1 Rasl10a
Rasl10b Rasl11a Rasl11b Rasl12 Rasl2-9 Rassf1 Rassf10 Rassf2 Rassf3 Rassf4 Rassf5 Rassf6 Rassf7 Rassf8 Rassf9 Raver1 Raver2 Rax Rb1 Rb1cc1 Rbak Rbbp4 Rbbp5 Rbbp6 Rbbp7
Rbbp8 Rbbp8nl Rbbp9 Rbck1 Rbfa Rbfox2 Rbfox3 Rbis Rbks Rbl1 Rbl2 Rbm10 Rbm11 Rbm12 Rbm12b1 Rbm12b2 Rbm14 Rbm15 Rbm15b Rbm17 Rbm18 Rbm19 Rbm20 Rbm22 Rbm24
Rbm25 Rbm26 Rbm27 Rbm28 Rbm3 Rbm33 Rbm34 Rbm38 Rbm39 Rbm4 Rbm41 Rbm42 Rbm43 Rbm44 Rbm45 Rbm46 Rbm47 Rbm48 Rbm4b Rbm5 Rbm6 Rbm7 Rbm8a Rbms1 Rbms2
Rbms3 Rbmx Rbmx2 Rbmxl1 Rbmxl2 Rbp2 Rbp3 Rbp4 Rbp7 Rbpj Rbpjl Rbpms Rbpms2 Rbsn Rbx1 Rc3h1 Rc3h2 Rcan1 Rcan2 Rcan3 Rcbtb1 Rcbtb2 Rcc1 Rcc1l Rcc2
Rccd1 Rce1 Rchy1 Rcl1 Rcn1 Rcn2 Rcn3 Rcor1 Rcor2 Rcor3 Rcsd1 Rcvrn Rd3 Rdh1 Rdh10 Rdh11 Rdh12 Rdh13 Rdh14 Rdh16f1 Rdh16f2 Rdh19 Rdh5 Rdh8 Rdm1
Rdx Rec114 Rec8 Reck Recql Recql4 Recql5 Reep1 Reep2 Reep3 Reep4 Reep5 Reep6 Reg3a Rela Relb Relch Rell1 Rell2 Reln Relt Rem1 Rem2 Ren1 Renbp
Rep15 Repin1 Reps1 Reps2 Rer1 Rere Rerg Resf1 Resp18 Rest Ret Retn Retreg1 Retreg2 Retreg3 Retsat Rev1 Rev3l Rex1bd Rex2 Rexo1 Rexo2 Rexo4 Rexo5 Rfc1
Rfc2 Rfc3 Rfc4 Rfc5 Rfesd Rffl Rfk Rflna Rflnb Rfng Rfpl4b Rft1 Rftn1 Rftn2 Rfwd3 Rfx1 Rfx2 Rfx3 Rfx4 Rfx5 Rfx6 Rfx7 Rfx8 Rfxank Rfxap
Rgcc Rgl1 Rgl2 Rgl3 Rgma Rgmb Rgp1 Rgs10 Rgs11 Rgs12 Rgs13 Rgs14 Rgs16 Rgs17 Rgs19 Rgs2 Rgs20 Rgs21 Rgs22 Rgs3 Rgs4 Rgs5 Rgs6 Rgs7 Rgs7bp
Rgs8 Rgs9 Rgs9bp Rgsl1 Rhag Rhbdd1 Rhbdd2 Rhbdd3 Rhbdf1 Rhbdf2 Rhbdl1 Rhbdl2 Rhbdl3 Rhbg Rhcg Rhd Rheb Rhebl1 Rhno1 Rho Rhoa Rhob Rhobtb1 Rhobtb2 Rhobtb3
Rhoc Rhod Rhof Rhog Rhoh Rhoj Rhoq Rhot1 Rhot2 Rhou Rhov Rhox13 Rhox9 Rhpn1 Rhpn2 Ribc1 Ribc2 Ric1 Ric3 Ric8a Ric8b Rictor Rida Rif1 Rigi
Riiad1 Rilp Rilpl1 Rilpl2 Rimbp2 Rimkla Rimklb Rims1 Rims2 Rims3 Rims4 Rin1 Rin2 Rin3 Ring1 Rint1 Riok1 Riok2 Riok3 Riox1 Riox2 Ripk1 Ripk2 Ripk3 Ripk4
Ripor1 Ripor2 Ripor3 Ripply1 Ripply2 Ripply3 Rit1 Rita1 Rlbp1 Rlf Rlim Rln1 Rln3 Rmc1 Rmdn1 Rmdn2 Rmdn3 Rmi1 Rmi2 Rmnd1 Rmnd5a Rmnd5b Rmp64 Rnase1 Rnase12
Rnase2b Rnase4 Rnaseh1 Rnaseh2a Rnaseh2b Rnaseh2c Rnasek Rnasel Rnaset2a Rnaset2b Rnd1 Rnd2 Rnd3 Rnf10 Rnf103 Rnf11 Rnf111 Rnf112 Rnf113a1 Rnf113a2 Rnf114 Rnf115 Rnf121 Rnf122 Rnf123
Rnf125 Rnf126 Rnf128 Rnf13 Rnf130 Rnf135 Rnf138 Rnf138rt1 Rnf139 Rnf14 Rnf141 Rnf144a Rnf144b Rnf145 Rnf146 Rnf149 Rnf150 Rnf151 Rnf152 Rnf157 Rnf166 Rnf167 Rnf168 Rnf169 Rnf17
Rnf170 Rnf180 Rnf181 Rnf182 Rnf183 Rnf185 Rnf187 Rnf19a Rnf19b Rnf2 Rnf20 Rnf207 Rnf208 Rnf212 Rnf213 Rnf214 Rnf215 Rnf216 Rnf217 Rnf220 Rnf224 Rnf225 Rnf227 Rnf24 Rnf25
Rnf26 Rnf26rt Rnf31 Rnf32 Rnf34 Rnf38 Rnf39 Rnf4 Rnf40 Rnf41 Rnf43 Rnf44 Rnf5 Rnf6 Rnf7 Rnf7l Rnf8 Rnft1 Rnft2 Rngtt Rnh1 Rnls Rnmt Rnpc3 Rnpep
Rnpepl1 Rnps1 Ro60 Robo1 Robo2 Robo3 Robo4 Rock1 Rock2 Rogdi Rom1 Romo1 Ropn1 Ropn1l Ror1 Ror2 Rora Rorb Rorc Rp1l1 Rp2 Rp9 Rpa1 Rpa3 Rpain
Rpap1 Rpap2 Rpap3 Rpe Rpe65 Rpf1 Rpf2 Rpgr Rpgrip1 Rpgrip1l Rph3a Rph3al Rpia Rpl10 Rpl10a Rpl10l Rpl11 Rpl12 Rpl13 Rpl13a Rpl14 Rpl15 Rpl17 Rpl18 Rpl18a
Rpl19 Rpl21 Rpl22 Rpl22l1 Rpl23 Rpl23a Rpl24 Rpl26 Rpl27 Rpl27a Rpl27rt Rpl28 Rpl29 Rpl3 Rpl30 Rpl31 Rpl32 Rpl34 Rpl35 Rpl35a Rpl36 Rpl36a Rpl37 Rpl37a Rpl38
Rpl39 Rpl39l Rpl3l Rpl4 Rpl41 Rpl5 Rpl6 Rpl7 Rpl7a Rpl7l1 Rpl8 Rpl9 Rpl9-ps1 Rpl9-ps6 Rplp0 Rplp1 Rplp2 Rpn1 Rpn2 Rpp14 Rpp21 Rpp25 Rpp25l Rpp30 Rpp38
Rpp40 Rprd1a Rprd1b Rprd2 Rprm Rprml Rps10 Rps11 Rps12 Rps13 Rps14 Rps15 Rps15a Rps16 Rps17 Rps18 Rps19 Rps19bp1 Rps2 Rps20 Rps21 Rps23 Rps23rg1 Rps24 Rps25
Rps26 Rps27 Rps27a Rps27l Rps28 Rps29 Rps3 Rps3a1 Rps4x Rps5 Rps6 Rps6ka1 Rps6ka2 Rps6ka3 Rps6ka4 Rps6ka5 Rps6ka6 Rps6kb1 Rps6kb2 Rps6kc1 Rps6kl1 Rps7 Rps8 Rps9 Rpsa
Rptn Rptor Rpusd1 Rpusd2 Rpusd3 Rpusd4 Rrad Rraga Rragb Rragc Rragd Rras Rras2 Rrbp1 Rreb1 Rrh Rrm1 Rrm2 Rrm2b Rrn3 Rrp1 Rrp12 Rrp15 Rrp1b Rrp36
Rrp7a Rrp8 Rrp9 Rrs1 Rs1 Rsad1 Rsad2 Rsbn1 Rsbn1l Rsf1 Rskr Rsl1 Rsl1d1 Rsl24d1 Rslcan18 Rsph1 Rsph10b Rsph14 Rsph3b Rsph4a Rsph6a Rsph9 Rspo1 Rspo2 Rspo3
Rspo4 Rspry1 Rsrc1 Rsrc2 Rsrp1 Rsu1 Rtbdn Rtca Rtcb Rtel1 Rtf1 Rtf2 Rtkn Rtkn2 Rtl3 Rtl5 Rtl6 Rtl8b Rtl8c Rtl9 Rtn1 Rtn2 Rtn3 Rtn4 Rtn4ip1
Rtn4r Rtn4rl1 Rtn4rl2 Rtp2 Rtp3 Rtp4 Rtraf Rttn Rubcn Rubcnl Rufy1 Rufy2 Rufy3 Rufy4 Rundc1 Rundc3a Rundc3b Runx1t1 Runx2 Runx3 Rusc1 Rusc2 Rusf1 Ruvbl1 Ruvbl2
Rwdd1 Rwdd2a Rwdd2b Rwdd3 Rwdd4a Rxfp1 Rxfp2 Rxfp3 Rxfp4 Rxra Rxrb Rxrg Rxylt1 Rybp Ryk Ryr1 Ryr2 Ryr3 S100a1 S100a10 S100a11 S100a13 S100a14 S100a16 S100a2
S100a3 S100a4 S100a6 S100a7l2 S100a9 S100b S100pbp S100z S1pr1 S1pr2 S1pr3 S1pr5 Saa3 Saa4 Saal1 Sac3d1 Sack1a Sack1b Sack1d Sack1e Sack1f Sack1g Sack1h Sacm1l Sacs
Sae1 Safb Safb2 Sag Sall2 Sall3 Sall4 Samd1 Samd10 Samd12 Samd13 Samd14 Samd15 Samd4 Samd5 Samd7 Samd8 Samd9l Samhd1 Samm50 Samsn1 Samt3 Samtor Sanbr Sap25
Sap30 Sap30bp Sap30l Sapcd1 Sapcd2 Sar1a Sar1b Saraf Sardh Sarm1 Sarnp Sars1 Sars2 Sart1 Sart3 Sash1 Sass6 Sat1 Sat2 Satb1 Satb2 Sav1 Saxo1 Saxo2 Saxo4
Saxo6 Saysd1 Sbds Sbf1 Sbf2 Sbk1 Sbk2 Sbno1 Sbno2 Sbpl Sbsn Sbspon Sc5d Scaf1 Scaf11 Scaf4 Scaf8 Scai Scamp1 Scamp2 Scamp3 Scamp4 Scamp5 Scand1 Scap
Scaper Scara3 Scara5 Scarb1 Scarb2 Scarf2 Sccpdh Scd1 Scd2 Scel Scfd1 Scfd2 Scg2 Scg3 Scg5 Scgb1c1 Scgb2b26 Scgb2b27 Scgb3a1 Scgn Schip1 Scin Sclt1 Scly Scmh1
Scml2 Scml4 Scn10a Scn11a Scn1a Scn1b Scn2a Scn2b Scn3a Scn3b Scn4b Scn5a Scn7a Scn8a Scn9a Scnm1 Scnn1a Scnn1g Sco1 Sco2 Scoc Scp2 Scpep1 Scrib Scrn1
Scrn2 Scrn3 Scrt1 Scrt2 Sct Sctr Scube1 Scube2 Scube3 Scx Scyl1 Scyl2 Scyl3 Sdad1 Sdc1 Sdc2 Sdc3 Sdc4 Sdcbp Sdcbp2 Sdccag8 Sde2 Sdf2 Sdf2l1 Sdf4
Sdha Sdhaf1 Sdhaf2 Sdhaf3 Sdhaf4 Sdhb Sdhc Sdhd Sdk1 Sdk2 Sdr16c5 Sdr39u1 Sdr42e1 Sdr9c7 Sds Sdsl Sebox Sec11a Sec11c Sec13 Sec14l1 Sec14l2 Sec14l3 Sec14l4 Sec14l5
Sec16a Sec16b Sec22a Sec22b Sec22c Sec23a Sec23b Sec23ip Sec24a Sec24b Sec24c Sec24d Sec31a Sec31b Sec61a1 Sec61a2 Sec61b Sec61bl Sec61g Sec62 Sec63 Secisbp2 Secisbp2l Sectm1b Seh1l
Sel1l Sel1l2 Sel1l3 Selenbp1 Selenof Selenoh Selenoi Selenok Selenom Selenon Selenoo Selenop Selenos Selenot Selenov Selenow Sell Selp Selplg Sem1 Sema3a Sema3b Sema3c Sema3d Sema3e
Sema3f Sema3g Sema4a Sema4b Sema4c Sema4d Sema4f Sema4g Sema5a Sema5b Sema6a Sema6b Sema6c Sema6d Sema7a Senp1 Senp2 Senp3 Senp5 Senp6 Senp7 Senp8 Sephs1 Sephs2 Sepsecs
Septin1 Septin10 Septin11 Septin12 Septin14 Septin2 Septin3 Septin4 Septin5 Septin6 Septin7 Septin8 Septin9 Serac1 Serbp1 Serf1 Serf2 Sergef Serhl Serinc1 Serinc2 Serinc3 Serinc4 Serinc5 Serp1
Serp2 Serpina10 Serpina12 Serpina1e Serpina1f Serpina3a Serpina3c Serpina3f Serpina3g Serpina3i Serpina3n Serpina5 Serpina9 Serpinb10 Serpinb11 Serpinb1a Serpinb1c Serpinb2 Serpinb3a Serpinb3d Serpinb5 Serpinb6a Serpinb6b Serpinb6c Serpinb7
Serpinb8 Serpinb9 Serpinb9b Serpinb9c Serpinb9g Serpinc1 Serpind1 Serpine1 Serpine2 Serpine3 Serpinf1 Serpinf2 Serping1 Serpinh1 Serpini1 Serpini2 Sertad1 Sertad2 Sertad3 Sertad4 Sertm1 Sesn1 Sesn2 Sesn3 Sestd1
Set Setbp1 Setd1a Setd1b Setd2 Setd3 Setd5 Setd6 Setd7 Setdb2 Setmar Setx Sez6 Sez6l Sez6l2 Sf1 Sf3a1 Sf3a2 Sf3a3 Sf3b1 Sf3b2 Sf3b3 Sf3b4 Sf3b5 Sf3b6
Sfi1 Sfmbt1 Sfmbt2 Sfn Sfpq Sfr1 Sfrp1 Sfrp2 Sfrp4 Sfrp5 Sfswap Sft2d1 Sft2d2 Sfta2 Sftpb Sftpd Sfxn1 Sfxn2 Sfxn3 Sfxn4 Sfxn5 Sgca Sgcb Sgcd Sgce
Sgcg Sgcz Sgf29 Sgip1 Sgk1 Sgk2 Sgk3 Sgms1 Sgms2 Sgo1 Sgo2 Sgo2b Sgpl1 Sgpp1 Sgpp2 Sgsh Sgsm1 Sgsm2 Sgsm3 Sgta Sgtb Sh2b1 Sh2b2 Sh2b3 Sh2d1a
Sh2d2a Sh2d3c Sh2d4a Sh2d4b Sh2d5 Sh2d6 Sh2d7 Sh3bgr Sh3bgrl Sh3bgrl2 Sh3bgrl3 Sh3bp1 Sh3bp2 Sh3bp4 Sh3bp5 Sh3bp5l Sh3d19 Sh3gl1 Sh3gl2 Sh3gl3 Sh3glb1 Sh3glb2 Sh3kbp1 Sh3pxd2a Sh3pxd2b
Sh3rf1 Sh3rf2 Sh3rf3 Sh3tc1 Sh3tc2 Sh3yl1 Shank1 Shank2 Shank3 Sharpin Shb Shbg Shc1 Shc2 Shc3 Shc4 Shcbp1 Shcbp1l Shd She Shf Shfl Shh Shisa2 Shisa3
Shisa4 Shisa5 Shisa6 Shisa7 Shisa8 Shisa9 Shisal1 Shisal2a Shisal2b Shkbp1 Shld1 Shld2 Shmt1 Shmt2 Shoc2 Shox2 Shpk Shprh Shq1 Shroom1 Shroom2 Shroom3 Shroom4 Shtn1 Siae
Siah1a Siah1b Siah2 Siah3 Sidt1 Sidt2 Sigirr Siglec1 Siglec15 Siglec5 Siglece Siglecg Siglecl2 Sigmar1 Sik1 Sik2 Sik3 Sike1 Sil1 Sim1 Sim2 Simc1 Sin3a Sin3b Sinhcaf
Sipa1 Sipa1l1 Sipa1l3 Sir2l1 Siral2 Sirpa Sirt1 Sirt2 Sirt3 Sirt4 Sirt6 Sirt7 Sis Sit1 Siva1 Six1 Six2 Six3 Six4 Six5 Six6 Ska1 Ska2 Ska3 Skap1
Skap2 Ski Skic2 Skic3 Skic8 Skida1 Skil Skint1 Skint10 Skint11 Skint2 Skint3 Skint7 Skor1 Skor2 Skp1 Skp2 Sla Slain1 Slain2 Slamf1 Slamf6 Slamf7 Slamf9 Slbp
Slc10a2 Slc10a3 Slc10a4 Slc10a4-ps Slc10a6 Slc10a7 Slc11a1 Slc11a2 Slc12a1 Slc12a2 Slc12a3 Slc12a4 Slc12a5 Slc12a6 Slc12a7 Slc12a8 Slc12a9 Slc13a1 Slc13a2 Slc13a3 Slc13a4 Slc13a5 Slc14a1 Slc14a2 Slc15a1
Slc15a2 Slc15a3 Slc15a4 Slc15a5 Slc16a1 Slc16a10 Slc16a11 Slc16a12 Slc16a13 Slc16a14 Slc16a2 Slc16a3 Slc16a4 Slc16a5 Slc16a6 Slc16a7 Slc16a9 Slc17a2 Slc17a3 Slc17a5 Slc17a6 Slc17a7 Slc17a9 Slc18a1 Slc18a2
Slc18a3 Slc18b1 Slc19a1 Slc19a2 Slc19a3 Slc1a1 Slc1a2 Slc1a3 Slc1a4 Slc1a5 Slc1a6 Slc1a7 Slc20a1 Slc20a2 Slc22a12 Slc22a13 Slc22a14 Slc22a15 Slc22a16 Slc22a17 Slc22a20 Slc22a21 Slc22a22 Slc22a23 Slc22a26
Slc22a27 Slc22a3 Slc22a4 Slc22a5 Slc22a7 Slc22a8 Slc23a1 Slc23a2 Slc23a3 Slc23a4 Slc24a1 Slc24a2 Slc24a3 Slc24a4 Slc24a5 Slc25a1 Slc25a10 Slc25a11 Slc25a12 Slc25a13 Slc25a14 Slc25a15 Slc25a16 Slc25a17 Slc25a18
Slc25a19 Slc25a2 Slc25a20 Slc25a21 Slc25a22 Slc25a23 Slc25a24 Slc25a25 Slc25a26 Slc25a27 Slc25a28 Slc25a29 Slc25a3 Slc25a30 Slc25a31 Slc25a32 Slc25a33 Slc25a34 Slc25a35 Slc25a36 Slc25a38 Slc25a39 Slc25a4 Slc25a40 Slc25a42
Slc25a43 Slc25a44 Slc25a45 Slc25a46 Slc25a47 Slc25a48 Slc25a5 Slc25a51 Slc25a53 Slc26a1 Slc26a10 Slc26a11 Slc26a2 Slc26a3 Slc26a5 Slc26a6 Slc26a7 Slc26a8 Slc26a9 Slc27a1 Slc27a2 Slc27a3 Slc27a4 Slc27a5 Slc27a6
Slc28a1 Slc28a3 Slc29a1 Slc29a2 Slc29a3 Slc29a4 Slc2a1 Slc2a10 Slc2a12 Slc2a13 Slc2a3 Slc2a4 Slc2a5 Slc2a6 Slc2a7 Slc2a8 Slc2a9 Slc30a1 Slc30a10 Slc30a2 Slc30a3 Slc30a4 Slc30a5 Slc30a6 Slc30a7
Slc30a9 Slc31a1 Slc31a2 Slc32a1 Slc33a1 Slc33a2 Slc34a2 Slc35a1 Slc35a2 Slc35a3 Slc35a4 Slc35a5 Slc35b1 Slc35b2 Slc35b3 Slc35b4 Slc35c1 Slc35d1 Slc35d2 Slc35d3 Slc35e1 Slc35e2 Slc35e3 Slc35e4 Slc35f1
Slc35f2 Slc35f3 Slc35f4 Slc35f5 Slc35f6 Slc35g1 Slc35g2 Slc35g3 Slc35h1 Slc36a1 Slc36a2 Slc36a3 Slc36a4 Slc37a1 Slc37a2 Slc37a3 Slc37a4 Slc38a1 Slc38a10 Slc38a11 Slc38a12 Slc38a2 Slc38a3 Slc38a4 Slc38a5
Slc38a6 Slc38a7 Slc38a8 Slc38a9 Slc39a1 Slc39a10 Slc39a11 Slc39a13 Slc39a14 Slc39a2 Slc39a3 Slc39a4 Slc39a5 Slc39a6 Slc39a7 Slc39a8 Slc39a9 Slc3a1 Slc3a2 Slc40a1 Slc41a1 Slc41a2 Slc43a1 Slc43a2 Slc43a3
Slc44a1 Slc44a2 Slc44a3 Slc44a4 Slc44a5 Slc45a1 Slc45a3 Slc45a4 Slc46a1 Slc46a2 Slc46a3 Slc47a1 Slc47a2 Slc48a1 Slc49a3 Slc49a4 Slc4a1 Slc4a10 Slc4a11 Slc4a1ap Slc4a2 Slc4a3 Slc4a4 Slc4a5 Slc4a7
Slc4a8 Slc4a9 Slc50a1 Slc51a Slc51b Slc52a2 Slc52a3 Slc5a1 Slc5a10 Slc5a11 Slc5a12 Slc5a3 Slc5a4a Slc5a5 Slc5a6 Slc5a8 Slc5a9 Slc60a1 Slc60a2a Slc60a2b Slc60a2c Slc61a1 Slc66a1 Slc66a2 Slc66a3
Slc67a1 Slc67a2 Slc68a1 Slc68a2 Slc6a1 Slc6a11 Slc6a12 Slc6a13 Slc6a15 Slc6a16 Slc6a17 Slc6a19 Slc6a2 Slc6a20a Slc6a21 Slc6a3 Slc6a4 Slc6a5 Slc6a6 Slc6a7 Slc6a8 Slc6a9 Slc71a2 Slc72a1 Slc75a1
Slc7a1 Slc7a10 Slc7a11 Slc7a13 Slc7a14 Slc7a15 Slc7a2 Slc7a3 Slc7a4 Slc7a5 Slc7a6 Slc7a6os Slc7a7 Slc7a8 Slc7a9 Slc8a2 Slc8a3 Slc8b1 Slc9a1 Slc9a2 Slc9a3 Slc9a4 Slc9a5 Slc9a6 Slc9a7
Slc9a8 Slc9a9 Slc9b1 Slc9b2 Slc9c1 Slc9d1 Slco1a5 Slco1a6 Slco1b2 Slco2a1 Slco2b1 Slco3a1 Slco4a1 Slco4c1 Slco5a1 Slf1 Slf2 Slfn2 Slfn3 Slfn4 Slfn5 Slfn8 Slfn9 Slirp Slit1
Slit2 Slit3 Slitrk2 Slitrk3 Slitrk4 Slitrk5 Slitrk6 Slk Slmap Slpi Sltm Slu7 Slurp1 Slx1b Slx4 Slx4ip Slx9 Smad1 Smad2 Smad3 Smad4 Smad5 Smad6 Smad7 Smad9
Smagp Smap1 Smap2 Smarca4 Smarca5 Smarcad1 Smarcal1 Smarcb1 Smarcc1 Smarcc2 Smarcd1 Smarcd2 Smarcd3 Smarce1 Smbd1 Smc1a Smc1b Smc2 Smc3 Smc4 Smc5 Smc6 Smchd1 Smco2 Smco4
Smcp Smcr8 Smdt1 Smg1 Smg5 Smg6 Smg7 Smg8 Smg9 Smim1 Smim10l1 Smim10l2a Smim11 Smim12 Smim13 Smim14 Smim15 Smim17 Smim18 Smim19 Smim20 Smim22 Smim23 Smim24 Smim26
